normal protein phosphatase activity
Schizosaccharomyces pombe, PomBase single-locus phenotype annotations

A molecular function phenotype in which the observed rate of a protein phosphatase activity is normal (i.e. indistinguishable from wild type).

Identifier: FYPO:0001759
Synonyms: normal phosphoprotein phosphatase activity
Parent terms: is a normal catalytic activity

Genes whose perturbation gives this phenotype (5):
- dis2 (type 1 serine/threonine-protein phosphatase catalytic subunit Dis2): dis2-T316A (amino_acid_mutation, Not assayed or wild type, Western blot assay) PMID:29899453
- dis3 (3'-5' exoribonuclease subunit Dis3): dis3-54 (amino_acid_mutation, Not assayed or wild type, Enzyme assay data) PMID:1944266
- ppa1 (serine/threonine protein phosphatase PP2A catalytic subunit Ppa1): ppa1::ura4+ (disruption, Null, Enzyme assay data) PMID:2170029
- pyp1 (protein tyrosine phosphatase Pyp1): pyp1deltaN234 (partial_amino_acid_deletion, Not assayed or wild type, Enzyme assay data) PMID:7937842
- pyp2 (protein tyrosine phosphatase Pyp2): pyp2deltaN(1) (partial_amino_acid_deletion, Not assayed or wild type, Enzyme assay data) PMID:7937842
